larotrectinib
Homo sapiens, Probes & Drugs

Targets (6):
- NTRK1 (neurotrophic receptor tyrosine kinase 1): inhibitor; biochemical pActivity 8.01; cellular pActivity 7.33
- NTRK2 (neurotrophic receptor tyrosine kinase 2): inhibitor; biochemical pActivity 8.48; cellular pActivity 7.62
- NTRK3 (neurotrophic receptor tyrosine kinase 3): inhibitor; biochemical pActivity 8.54; cellular pActivity 7.62
- ROS1 (ROS proto-oncogene 1, receptor tyrosine kinase): biochemical pActivity 7.63
- SMPD3 (sphingomyelin phosphodiesterase 3): biochemical pActivity 5.58
- TNK2 (tyrosine kinase non receptor 2): biochemical pActivity 6.24
